# vestibular schwannomatosis

Organism: Homo sapiens
Source: Rat Genome Database disease ontology annotations
Evidence codes: EXP inferred from experiment; IAGP association of genotype and phenotype; IMP mutant phenotype; ISO sequence orthology; ISS sequence or structural similarity

A schwannomatosis characterized by bilateral vestibular schwannomas or a combination of unilateral vestibular schwannomas, non-vestibular schwannomas, meningiomas, ependymomas, and specific eye abnormalities that has material basis in heterozygous mutation in the NF2 gene on chromosome 22q12.2. Eye abnormalities include juvenile subcapsular or cortical cataract, epiretinal membrane in a person less than 40 years old, and retinal hamartoma. This disease has been revised by international consensus. It was previously referred to as neurofibromatosis 2.

Genes annotated directly (3):
- NF2 (NF2, moesin-ezrin-radixin like (MERLIN) tumor suppressor): EXP from CTD PMID:12136076; IAGP from ClinVar; IAGP from OMIM; 41 more
- SMARCB1 (SWI/SNF related BAF chromatin remodeling complex subunit B1): IAGP PMID:28365909
- VEGFA (vascular endothelial growth factor A): IMP PMID:19587327; ISO PMID:20406973

Identifier: DOID:0111252
Synonyms: ACN; acoustic neurofibromatosis; BANF; Bilateral Acoustic Neurinoma; bilateral acoustic neurinomas; bilateral acoustic neurofibromatoses
Parent terms: is a acoustic neuroma; is a schwannomatosis
